Organism: Danio rerio
Source: Alliance of Genome Resources disease annotations
Evidence codes: IEA electronic annotation

Associated genes (1):
- spg7 (SPG7 matrix AAA peptidase subunit, paraplegin): implicated via orthology, IEA based on SPG7 (Hsa), Spg7 (Mmu)

Disease: hereditary spastic paraplegia 7
A hereditary spastic paraplegia that is characterized by slowly progressive onset, usually between 18-60 years of age, and generally more severe spasticity and has material basis in mutation in the SPG7 gene on chromosome 16q24.
Identifier: DOID:0110816
Synonyms: autosomal recessive spastic paraplegia 7; hereditary spastic paraplegia, paraplegin type; spastic paraplegia 7; spastic paraplegia type 7; SPG7
Parent terms: is a autosomal recessive disease; is a hereditary spastic paraplegia
